Organism: Homo sapiens
Source: Gene Ontology annotations
Aspect: molecular function
Evidence codes: EXP inferred from experiment; IEA electronic annotation

Genes annotated directly (1):
- NIT2 (nitrilase family member 2): enables, EXP PMID:19595734; EXP PMID:22674578; IEA

GO term: 2-oxoglutaramate amidase activity
Catalysis of the reaction: 2-oxoglutaramate + H2O = 2-oxoglutarate + NH3.
Identifier: GO:0106008
Parent terms: is a omega-amidase activity
